Organism: Homo sapiens
Source: Gene Ontology annotations
Aspect: biological process
Evidence codes: IBA biological aspect of ancestor; IDA direct assay; IEA electronic annotation; IGI genetic interaction; IMP mutant phenotype; ISS sequence or structural similarity; TAS traceable author statement

Genes annotated directly (11):
- COBL (cordon-bleu WH2 repeat protein): involved in, IEA
- EPS8 (EGFR pathway substrate 8, signaling adaptor): involved in, IBA; IEA
- NLGN1 (neuroligin 1): involved in, ISS
- HRAS (HRas proto-oncogene, GTPase): involved in, IDA PMID:23027131
- RAC1 (Rac family small GTPase 1): acts upstream of or within, IDA PMID:15467718
- EPS8L2 (EPS8 signaling adaptor L2): involved in, IGI with UniProtKB:Q08509, UniProtKB:Q8R5F8, UniProtKB:Q91WL0, UniProtKB:Q99K30 PMID:14565974; IBA; IEA
- EPS8L3 (EPS8 signaling adaptor L3): involved in, IBA
- PFN1 (profilin 1): involved in, IMP PMID:23153535
- EPS8L1 (EPS8 signaling adaptor L1): involved in, IGI with UniProtKB:Q08509, UniProtKB:Q8R5F8, UniProtKB:Q91WL0, UniProtKB:Q99K30 PMID:14565974; IBA; IEA
- CARMIL2 (capping protein regulator and myosin 1 linker 2): involved in, IDA PMID:26466680; IDA PMID:26578515
- P2RY12 (purinergic receptor P2Y12): involved in, TAS (occurs in microglial cell; part of cellular response to ATP) PMID:17299767; ISS (occurs in microglial cell; part of cellular response to ATP)

Genes annotated directly: involved in, ISS; IEA (4):
- TSLIG3A (tRNA splicing ligase complex subunit 3A)
- PLEKHM1 (pleckstrin homology and RUN domain containing M1)
- DEF8 (differentially expressed in FDCP 8 homolog)
- NDEL1 (nudE neurodevelopment protein 1 like 1)

GO term: positive regulation of ruffle assembly
Any process that activates or increases the frequency, rate or extent of ruffle assembly.
Identifier: GO:1900029
Synonyms: positive regulation of membrane ruffle formation; positive regulation of membrane ruffling; up regulation of membrane ruffle formation; up regulation of membrane ruffling
Parent terms: is a positive regulation of plasma membrane bounded cell projection assembly; is a regulation of ruffle assembly
Regulates: positively regulates ruffle assembly
